Cell type: Stratified esophageal cell, Esophagus, Esophageal Cancer
Species: Homo sapiens
Database: CellMarker 2.0
Papers: UBCH5 Family Members Differentially Impact Stabilization of Mutant p53 via RNF128 Iso1 During Barrett's Progression to Esophageal Adenocarcinoma. Cellular and molecular gastroenterology and hepatology 2021 (PMID 34416429)
Tissue: Esophagus
Condition: Esophageal Cancer

Marker genes (1):
- TP63 (tumor protein p63): experiment (PMID 34416429)
